Gene set: PMC8278092-JCMM-25-6925-s006.xls-Down DEGs-Supplementary Table S3 List Of Differential Express Genes DEGs Used In This Study
Species: Homo sapiens
Database: Enrichr library Rummagene signatures
Study: PMC8278092
Set type: gene sets mined from supplementary tables of open-access papers
Resource: https://rummagene.com/

Labelled down (1552):
ADH1C, NAT8B, VIPR2, GSTA5, PDGFC, F3, TCEAL3, CAMKV, PRKAA2, ZBTB16, DUXB, MSTN, GOLT1A, CAPN11, KIF12, KLHL38, KLF14, MRAP, CDH2, OGN, GH2, CD8B, KRT39, SLC30A2, CCER2,
CNTNAP4, ALX4, PCDHGB5, GSX2, CCR10, KCNA6, AQP9, ATP2B2, MSI1, LRRC17, CRACDL, SMIM10, AFF2, CACNA1H, MB, NETO1, SLC13A2, CFAP90, SCN5A, SLC16A11, SCRG1, SCUBE1, LDLRAD1, SYP, CSPG4,
LONRF2, SLC5A2, CLTRN, SNAP91, FLRT1, ERICH2, MGAT3, PADI3, APOC1, FST, C1QL2, TMEM215, TTC6, SHISA9, TAS2R46, PLPP4, PAPPA2, CHRNA2, PPIL6, EXOC1L, CSN1S1, CHRM2, ILDR1, P2RY4, HOXA11,
ATP6V1B1, SLC25A2, CPSF4L, GAN, CNTNAP3, KRTAP10-10, PCDHGA7, MAP3K15, TRHDE, PLEKHB1, MEGF10, GLIS1, CFTR, NEXMIF, RBPMS2, MYO3B, CHRNA1, KRTAP2-2, TAFA5, GALNT9, COCH, FAM131C, SGK2, CCL27, RHO,
GAS2, ADCY2, KCNH6, PCDHB10, PCDHGB8P, CLEC4F, PDGFRL, SSPN, HS3ST5, ZNF160, NDNF, GPC4, AGTR1, KRTAP9-6, KRT36, TAC3, LEFTY2, NPY4R2, CSMD3, HAPLN2, MMP28, NPY, PCDH15, MYOCD, NTM,
CRAT, KRTAP26-1, FCGBP, PAK5, AQP8, PECR, PLEKHH1, ELFN2, ECT2L, VWA2, PPP1R1B, TTYH1, ACTBL2, UGT2B10, NXPE4, KERA, SYN3, INHBC, AQP7P3, SP7, ENPP5, EDN3, FADS1, PSCA, AMBN,
NBEA, PCDHGA5, CRY2, SORBS1, PCDHGA8, MASP2, HAPLN1, ZIK1, LHX2, OCSTAMP, SORCS3, CSMD1, SACK1E, CADM2, PRRG3, SNCG, ZNF385B, PCDHA10, SHISA8, CNTNAP3B, TAC1, CNTN6, RNF150, ACSS3, OC90,
HOXB5, ST6GALNAC5, GAL3ST3, GNG7, SLC9A4, CPB1, ENTREP2, PPARGC1A, WBP2NL, ASB4, TSPEAR, WFIKKN1, PTGDR2, GRIA2, AGR2, GRIK3, PTPRN, NR3C2, ADCY8, ARHGAP36, ISM1, EPHB1, IGFL3, SPDEF, SLC2A14,
UGT2B15, TMEM91, KLHL40, CYP2B6, CALHM5, LEP, MYL4, STXBP5L, GRIN2A, TSPAN2, OSTN, HRCT1, APOB, SFRP5, GPC6, PLAAT5, PCDHGA3, KCTD17, LYPD6B, FAM81B, WIF1, DTNA, DNALI1, MYH3, PRIMA1,
MAGEL2, SH3BGR, SP8, SLC1A6, IGFL2, UGT2B11, ASB2, FLG2, ZP1, BEST2, CCDC166, HSD17B3, KRTAP10-3, GDF15, ADIPOQ, PRUNE2, KRT86, RND2, SCGB2A2, CNKSR2, POU3F2, CDO1, ZFR2, CEACAM21, ADAM22,
ADAMTSL3, AQP2, KCTD8, TMEM8B, GSTA2, GRIN3A, KCNJ13, PCDHB5, SLC46A2, HTR4, BMP5, SYNM, RORC, PDE11A, FREM2, CMYA5, ALLC, NPTX2, CSH1, PTCHD1, KRTAP19-6, PLCH1, ACOT2, ALB, SLC60A1,
ACSM3, RBPJL, NHLH1, OSR2, KRTAP10-4, SSTR4, GRIFIN, MSLN, KRTAP10-2, ROPN1, DKK1, ULK4, OR9Q1, KRTAP9-4, ZNF667, AADACL3, WFDC2, HES7, ADGRB1, TMPRSS7, LGALS12, RADIL, UBE2QL1, CDHR4, ISX,
POU4F3, TLCD4, HS3ST2, ITM2A, SNTB1, ANKRD66, PLD5, NRK, KRTAP5-2, ELAPOR1, RXRG, SLC22A17, FXYD1, TFF2, CHGA, LDB3, ABHD12B, TPH1, HGD, FGF13, SHISA2, GDPD2, CHRM1, TRPV6, PTH2R,
OXGR1, CLDN23, JAKMIP3, NRN1L, SIX3, PCDHAC1, LRRC26, TAS2R19, LINGO4, BRINP2, UGT2B28, LRRC18, KRT27, CHP2, SERTM2, ACADL, GFRA1, KRTAP9-2, LHX3, WNT7B, EDA, PCDHGA4, RBFOX1, PTH1R, CES1,
ADAMTSL5, ZNF536, TMPRSS11E, STUM, NMRK2, HMCN2, PTPRT, SLC2A3, BCAR3, MORN5, SLC6A13, SLC35F1, SPEG, UPK1A, SMIM10L2A, KRTAP10-9, NNAT, NXPE2, H2AC4, KRT20, COX6B2, PKIB, LRRC4C, PWWP3B, PRB1,
PHACTR3, UGT3A2, WSCD1, ANKDD1B, TMPRSS5, TMEM108, PNLIPRP2, MC2R, AK7, PCDHGA6, ERBB4, PHYHD1, NALCN, GRM1, CLSTN2, ANXA13, ELOVL3, ROS1, GPM6A, PPP1R1A, ACTC1, PLIN1, GAP43, CNTN2, NAT1,
CMTM5, PCDH10, P4HTM, KLK1, PCARE, KRTAP10-6, ACSBG1, ERVFRD-1, KRT32, ANKRD2, VIP, LMOD3, GLT6D1, UMODL1, CLDN19, GLIPR1L2, BNIP5, PCDHA13, PRDM6, OLIG1, PPP1R3G, NPTX1, SH3GL2, SEMA3E, ARID3C,
HHATL, SMIM1, LMOD1, KRTAP9-9, SOHLH1, BMPR1B, RSPH14, TTLL2, SYDE2, TERB2, FOLR1, SRARP, SLCO4C1, SYPL2, CAPN13, F10, KIAA1210, OTOGL, HIF3A, C1QTNF9, MYLK, PNMA8A, PCDHB11, NTNG2, LRRC3C,
CFAP91, HSD3B2, CLVS2, TMEM213, ZSCAN18, SLC27A2, SCGB1A1, KRT33A, FXYD4, NKAIN3, CHD5, GATA5, PNPLA5, NOTUM, KRTAP5-7, CLEC2D, ANKRD33B, ITGA11, KRT82, LRRC7, ANGPT4, LGR5, JADE1, ASIC2, THRSP,
KRTAP4-5, GREM2, CILP2, TMEM255A, DIRAS2, GRXCR2, GRM3, ATP2B3, FN3K, TMEM269, TRDN, ABCB5, KREMEN2, NAT8, PACRG, FGF22, TMEM210, CNN1, DPP10, ARHGDIG, BIRC7, IRX1, LGI3, ZMAT4, RHPN2,
SLC30A10, ZFP2, TMC4, ABCC8, RBP4, TESC, FAT3, NR1I3, MS4A18, ENTREP1, EPCAM, MROH2A, ASTN1, GREB1, SP5, MYH14, PITX2, SLITRK5, NXPH3, B3GALT5, NRXN3, PLPPR3, PIWIL2, NUDT10, NTRK3,
MDGA1, DYNLRB2, SPATA21, KRTAP19-5, KRTAP9-7, KRTAP4-3, LRRN4, SRPK3, TIMP4, P2RX1, GALNTL5, FFAR4, NPY4R, AQP4, GXYLT2, CALCA, IQUB, PCDHB16, STAR, C1QL4, NECAB1, FZD8, AQP6, ATP6V0A4, ZNF471,
SCGB2A1, PTN, SLC28A2, SHANK1, SLC14A1, GCKR, FBP1, FAM156A, RBFOX3, KRT77, PCDH11Y, CUX2, EXTL1, FOXA1, NKX2-2, FGF16, KCTD16, ACOT6, CIDEA, SYT9, SLC13A3, DHRS2, ODAD3, KRT72, HEPACAM2,
KNG1, BCAS1, ACTN2, IL1RAPL2, G6PC2, GPD1, CA13, LRIT2, GRIK2, AIRE, COL28A1, MAT1A, ASTN2, CES1P1, PCDH8, MOGAT2, PTPRU, CSTL1, KRTAP12-2, PCDH20, CDH20, NEUROD2, BHLHE41, MT3, WFDC10B,
DCST1, PRH2, KIF26A, LIF, KRTAP9-8, NUTM1, CDH7, CHRM3, MAPK8IP1, RPRML, SEZ6L, DNAJC22, FAM47E-STBD1, FSIP2, RSPH1, CACNA1S, TEKT3, ROR2, ART5, FADS2, MAMDC2, USH1C, SCGB3A2, DCST2, MYOM2,
AFM, FBXO40, ADGRB2, CLCNKB, ZSCAN4, LGALS4, PRB4, GLRB, PDLIM3, RGS9BP, KRTAP1-3, SPATA31D1, CKM, NRG3, CCKAR, UPK1B, CCDC27, LMO3, ADRA1B, RBP2, PCP2, FAM47E, ADRA1A, PTPN21, AICDA,
TMEM252, PELI2, SCG3, CXXC4, KRTAP29-1, KRTAP1-5, FBXL16, ADGRA1, CFAP74, GSTM5, HRG, HS6ST2, ADCY5, JPH2, FABP1, ADGRG2, SLC22A25, ABCA4, ELANE, GRIA4, IYD, CHST8, CACNB2, SLC35D3, STK32A,
NMBR, NPY2R, FAM237A, ERN2, HAO2, TSPAN8, SPINT3, ELMOD1, EPHA6, RGS7, GSTA3, GSTA1, PDZRN4, VWA5B1, GREP1, LRP2, SCIN, ID4, KCNB1, CNGA1, TMOD1, PALM, SYNE4, ADRB2, WFDC13,
MAB21L2, NACAD, PRLR, CFAP70, CNTNAP3C, LEFTY1, CRABP1, ADSS1, RBM11, CKMT2, SLC9C1, FA2H, CAND2, CMBL, FAM171A2, LARP6, FMO5, GRM6, CPNE6, CPNE4, HSPB3, MYH7B, SLC5A7, DCLK1, DRD4,
ENHO, KRTAP19-3, PADI4, SCARA5, KRTAP2-3, MAP6, CCDC110, HS3ST6, SEMA3B, HPN, DOK7, RIMS4, GPRASP1, TMEM132B, CTXN1, NLGN3, TMEM179, PIWIL1, SLC26A3, TRIM54, HSD11B1, FAM117A, OBP2A, DCDC2C, CORO2B,
SYNPO2, CNTFR, SLC7A9, OXT, PCDHB9, FOXC2, AGFG2, GFRA3, PIP, YBX2, SLC17A8, TAS2R30, ABCC12, NXNL1, IZUMO2, DDAH1, MYBPC1, WDR72, CFAP107, CBLN4, CHRNA4, PKDREJ, PMFBP1, ZNF853, UGT2B17,
PDZK1, ASIC4, DCC, PEX5L, GREB1L, ROPN1B, CHAD, KCNQ4, EDIL3, ZNF347, BTBD16, SALL3, CA6, DDO, STAC, MYO1A, POU3F3, HS6ST3, HPX, AMPH, KRTAP4-12, RAB9B, FAM227A, EDN2, TAS2R36,
AGT, CDH18, EPX, NPTXR, GNAZ, KISS1R, KRTAP10-12, TNNI2, GPR146, NUDT11, CHL1, PLEKHA6, STOML3, CD207, TCHH, RAI14, STXBP6, CLDN25, TNNT1, SGCG, AGBL4, RFX4, CRB1, GABRA2, LRRN1,
OLAH, FRMD7, TNNT2, PEBP4, GRID2, DUSP29, KRTAP19-1, TMEM61, TOX3, SLC22A7, DLK1, FAM234B, AADACL4, KLHDC9, CA4, SYT17, VTCN1, NTF3, MAPK4, CRACR2B, KRT73, CRISP2, RETREG1, KRTAP16-1, TUBB4A,
UBXN10, IGFL4, GAL3ST2, LRRC3B, PIRT, IL1RAPL1, DLG2, PNMA8B, CSHL1, VSX2, RGS9, UGT3A1, SPINK8, WNT2, PLN, FOXD1, GTF2IRD2B, PDE6A, MERTK, GALNT15, HELT, KANK4, GDF7, CAPZA3, VIL1,
C6, SMIM10L2B, TJP3, DMGDH, CACNA1B, CHDH, TDRD5, IRS4, FAM221A, SSC5D, PLAC1, TNNC2, KCNC2, NPBWR1, CLPSL2, CDH12, CDHR5, PNMT, GAL3ST1, PDZD4, ANGPTL7, SPSB4, KRTAP9-3, KRTAP5-8, PCSK1N,
KRTAP10-11, CD209, PRKCB, KRT71, RIMS1, TBX22, SVIP, BMP3, ABCA3, SCGB3A1, CBLN1, GRP, TPO, LIX1, NCMAP, HOXB8, SLC22A9, LHCGR, CNDP1, NOL4, GAL, SERPINA12, TAS2R31, SLC6A2, TNNT3,
MLXIPL, MLC1, AGXT2, LPO, KRT83, PCDHB12, TNNC1, CSDC2, TCHHL1, PAMR1, LRRC10B, CCDC8, EPHX4, SEC14L4, ITIH6, ZNF880, KRT28, CILP, TUBA8, SERPINA11, AS3MT, PM20D1, CRIP3, RANBP3L, SLC3A1,
RXFP2, TGFBR3L, MYO3A, LRRTM3, CASQ2, SLC25A18, ACOX2, CYP1A2, H2AC8, SOWAHB, NBL1, MOBP, CLCNKA, KRTAP13-2, GLI2, RAI2, UST, OBP2B, GABRB3, DACH1, ZDHHC22, MUC5AC, KRTAP17-1, BTC, TMEM178B,
PNLDC1, SPRR4, FOXN4, KASH5, VSTM2L, SPAG6, GATA6, ACTA1, COL20A1, GRIK4, WNT6, SOX11, KRTAP13-1, RPE65, GPR149, DNAH11, ABCG8, PAK3, PCDHGB2, KIAA1549, NUPR2, LRRC36, TNR, FCN2, PRH1,
MRGPRE, BHMT2, ATP13A5, TMEM132C, CASKIN1, NRXN1, CFAP65, DACT3, FRRS1L, MISP, FGF9, SCGN, WNT2B, DIO3, TACR2, CATSPERD, PPP2R2B, NR1D1, ARHGEF26, SEMA3D, DGAT2L6, ZNF423, CADPS, LRRTM4, CCDC172,
FAR2, PLCZ1, CDH10, RGS6, SHC2, PALM3, PCDHGA2, ZDHHC11B, FNDC5, NPR1, KRT40, HMGCS2, UGT2B4, ADRA2C, NKAIN2, CNTN4, SLC2A4, ESPN, TSHB, IL31RA, KRT81, NPPC, ALDH1L1, CADM3, PYGM,
PDZD7, CAPN8, HEATR4, SLC35F4, KCNK2, PROKR1, KCNU1, FXYD6P3, SGSM1, TOGARAM2, SYT6, GPR12, KRTAP20-2, CCKBR, ALDH1A2, FRMPD4, XIRP2, SEC14L3, TMEM47, CCDC180, FRMPD3, UPP2, ST6GAL2, ADH1B, CLXN,
STK33, MAPT, IQCN, A4GNT, SGCZ, GALNT16, CSH2, GALNT17, ESRRG, LRP4, KLF15, GPR50, RASGEF1C, KRT26, INSYN1, CA9, CYP2A13, IGFALS, HEPACAM, UPB1, SP9, TCF21, OTOF, SPINK1, SLAIN1,
GRIK5, STMN4, FOXC1, STRIT1, CDH4, AKAP14, LYPD6, CLDN18, ANG, WFDC10A, MUSK, AMPD1, RTN4RL1, KCNJ3, AHSP, AKR1D1, P2RX2, SOWAHA, MMP23B, TCEAL7, CASQ1, DES, CGNL1, VGLL2, SHISA3,
RNF128, SYT8, F9, LGI1, SLC26A7, PLPPR1, B3GALT1, MC5R, GH1, NXNL2, KRT85, SPATA4, RAB3B, ACACB, GLDC, VIT, TEX35, ASPNAT, FIBIN, PSD2, PRR15L, CLDN3, PTPRQ, HNF4A, MSMB,
NCALD, AXDND1, RGMB, CAV3, GPR17, CDX4, RIMKLA, MICOS10-NBL1, DZIP1L, DEFA5, KCNMB4, CACNG4, ZDHHC15, TMEM72, FLNC, SLITRK6, CTNND2, LDHD, PEG3, ODAD1, SLC7A3, KRT35, FCN1, KRT4, ATP1B2,
CYP2J2, ISM2, PCDHA3, ABO, ADGRV1, FCER2, SOX8, OLIG3, SCN7A, CPLX2, TNMD, PGM5, NCAM1, DNAH6, MACROD2, NYAP1, ETNK2, CECR2, TNN, DNAI7, ADRA2B, SEL1L2, PHYHIP, SEMA3G, KCNJ1,
SYN2, TMEM132E, VXN, GSTM1, GTF2IRD2, KRTAP4-11, LMX1A, CYP4B1, KRTAP10-5, AQP7B, KRTAP4-7, CYP2W1, UPK3B, DNAH8, GJD4, NOVA1, SLITRK3, TRABD2B, ATOH1, CBS, HID1, ZNF665, HCN4, LMX1B, RHBDL1,
SCUBE3, WFDC3, VSTM2B, KCNH8, PCP4, MNX1, ADAMTS16, MYH2, LEPR, KCND2, AWAT1, BCO1, TRARG1, PLK5, CIDEC, FILIP1, MYH7, RHPN2P1, PRPH, PNPLA7, ASB5, TAS2R33, SYT10, GPC5, ACP4,
GABBR2, RHOXF1, TAS2R20, AGR3, VPS37D, KLHDC8A, UNC5C, PLPPR5, FBP2, CLGN, PLPP7, ACVR1C, SLITRK4, APOA1, GSG1, RHOBTB3, GRIN2B, CFAP73, DPYSL5, HMGCLL1, TAS1R1, KRTAP3-1, KIAA0408, MUC16, PCDHA11,
SERHL2, MATN4, SIM2, CA3, AWAT2, TSPAN1, SLC5A9, DKK2, STK31, DMD, PDYN, COBL, ISLR2, MOGAT1, MEIOB, HPSE2, SSTR1, WFIKKN2, BHLHA15, SLC17A7, WNK2, PRKN, TMEM240, OVCH2, AHSG,
GMNC, SLC8A1, ART3, IGSF5, SUSD2, MYH11, CHADL, KCNJ4, FXYD6, TRIM45, MTURN, PRAP1, AARD, TAS1R3, SERHL, AR, DIRAS1, GPIHBP1, TMEM130, CEL, UGT2B7, NAT2, CACNA2D2, DBX2, FGF17,
METTL27, KRTAP13-4, ZFP28, ARFGEF3, KRTAP10-8, P2RX6, NELL1, KRTAP5-10, KRTAP4-6, KRTAP2-4, DNAI1, ATP1A2, TPSG1, WNK4, KRTAP8-1, SOAT1, DAW1, ADRB1, MRGPRX2, DENND2A, CPB2, IGFBP6, LOXL4, SLCO1A2, NTN1,
SGCA, PKHD1L1, WDR87, SCN3B, CGA, SERPINA5, RHAG, AGPAT1, TCEAL5, XKR4, CD8B2, TMPRSS6, SLC45A1, APBA1, CFAP43, GABRD, FOXI3, CLDN8, GARIN5B, PCDHA2, LRFN5, UGT2A1, SPX, ASIP, CYP2A6,
MAG, GLI1, KRTAP12-3, C1QTNF9B, PKLR, PLCH2, KCNJ16, GYS2, MRGPRX3, SERTM1, IRX6, SLC9A2, PRB3, PNPLA3, SHF, MEGF11, CDKL2, PDK4, KRT79, ACTG2, VSTM2A, LAMC3, MGARP, FAM3B, MT4,
KRTAP11-1, ANKRD24, MAGEE2, PLEKHD1, NTN5, SCN4A, SRRM4, NPY5R, GALR1, TAS2R45, TMPRSS2, TMEM63C, PRR36, DKKL1, HPGDS, EGF, RGR, NPAS1, KRTAP4-1, CAPN9, TMEM139, FABP7, PLLP, POPDC2, CYP1A1,
CHRM4, MALRD1, ALDH1B1, ADCYAP1R1, CAB39L, C7, ZDHHC11, COL11A1, PGC, ANKFN1, MISP3, KRTAP5-4, KRTAP1-4, THSD7B, SOX5, LINGO2, C1QTNF7, KRTAP1-1, HAND2, SLC25A34, TMEM116, IGSF9B, KRT25, PLCB4, IBSP,
TG, CATSPERG, ADH1A, JAKMIP2, SFTPC, CELF5, PRB2, PCK1, TBATA, SRD5A2, IP6K3, ZC2HC1B, SIAH3, FUT9, GJC2, PSAPL1, PCDH11X, NKAIN4, TAS2R43, PDZK1P1, PLIN4, EDAR, FAM156B, CPNE9, MS4A15,
IQCJ, KBTBD12, KCNH2, PCDHGB4, RBP3, CAMK2B, NAP1L3, PRX, CAPN6, NR5A1, HSPB7, TLE2, ATOH8, CST6, ACOT1, HSD17B13, GPR179, ITGA8, MAST1, FOXI2, KRT74, SLC26A5, LRRC31, AQP7, CYP39A1,
ADHFE1, MYOC, MYH1, SLC22A10, EMILIN3, DMRT2, PDLIM4, GJC3, FBXL22, CYP2A7, UNC13C, FNDC1, PAPLN, PNCK, GPC2, NOG, GJB4, MUC1, CLMP, TAS2R50, BEAN1, DDC, HSD3B1, FOXO6, DRP2,
KIF19, TRIM55, ERAS, PPP3R2, NWD1, RCOR2, IL34, CPEB1, PHF21B, KRTAP2-1, DDX25, SMIM31, ADGRL3, TMEM35A, MYMX, GREM1, FAM171B, BACH2, CLDN16, CDHR1, EMX2, PIEZO2, MPZ, KCNV1, KRTAP10-1,
TPPP, GPT
